# wound healing

Organism: Mus musculus
Source: Gene Ontology annotations
Aspect: biological process
Evidence codes: IBA biological aspect of ancestor; IDA direct assay; IEA electronic annotation; IGI genetic interaction; IMP mutant phenotype; ISO sequence orthology; ISS sequence or structural similarity; NAS non-traceable author statement

The series of events that restore integrity to a damaged tissue, following an injury.

Genes annotated directly (59):
- Abcg2 (ATP binding cassette subfamily G member 2 (Junior blood group)): acts upstream of or within, IMP PMID:24727496
- Adam29 (a disintegrin and metallopeptidase domain 29): acts upstream of or within, IMP PMID:38966569
- Adamdec1 (ADAM-like, decysin 1): acts upstream of or within, IMP (occurs in colon) PMID:35085231
- Alox15 (arachidonate 15-lipoxygenase): involved in, IMP PMID:15708862
- Aqp1 (aquaporin 1): acts upstream of or within, IMP (occurs in cornea stroma) PMID:19298815
- Arhgef19 (Rho guanine nucleotide exchange factor 19): acts upstream of or within, IMP PMID:20643356 | involved in, IBA
- B4galt1 (UDP-Gal:betaGlcNAc beta 1,4- galactosyltransferase, polypeptide 1): acts upstream of or within, IMP (occurs in skin) PMID:15039218
- Baiap2 (brain-specific angiogenesis inhibitor 1-associated protein 2): acts upstream of or within, IMP PMID:24076653
- BC004004 (cDNA sequence BC004004): involved in, ISS; IEA; ISO
- Bnc1 (basonuclin zinc finger protein 1): acts upstream of or within, IMP (occurs in cornea epithelium) PMID:17971852
- Ccm2l (cerebral cavernous malformation 2-like): acts upstream of or within, IMP PMID:22898778
- Cdkn1a (cyclin dependent kinase inhibitor 1A): involved in, IMP PMID:20231440
- Celsr1 (cadherin, EGF LAG seven-pass G-type receptor 1): acts upstream of or within, IGI with Ptk7 (occurs in epidermis) PMID:20643356; IGI with Vangl2 (occurs in epidermis) PMID:20643356; IGI with Scrib (occurs in epidermis) PMID:20643356; IGI with Grhl3 (occurs in epidermis) PMID:20643356
- Cnn2 (calponin 2): acts upstream of or within, IMP PMID:18617524
- Cx3cl1 (C-X3-C motif chemokine ligand 1): acts upstream of or within, IMP (occurs in skin) PMID:18097059
- Dcbld2 (discoidin, CUB and LCCL domain containing 2): involved in, ISS; IBA; IEA; ISO
- Drd5 (dopamine receptor D5): acts upstream of or within, IMP (occurs in stomach mucosa) PMID:11595429
- Elk3 (ETS transcription factor ELK3): acts upstream of or within, IMP PMID:12975317
- Eppk1 (epiplakin 1): involved in, IBA; IEA; ISO
- Ext1 (exostosin glycosyltransferase 1): acts upstream of or within, IMP PMID:26024086
- Fgf10 (fibroblast growth factor 10): involved in, IBA; IEA; ISO
- Fgfr1op2 (FGFR1 oncogene partner 2): acts upstream of or within, IMP PMID:19959814
- Fkbp10 (FK506 binding protein 10): acts upstream of or within, IMP PMID:28774593
- Fn1 (fibronectin 1): acts upstream of or within, IMP PMID:12847088
- Fntb (farnesyltransferase, CAAX box, beta): acts upstream of or within, IMP (occurs in skin) PMID:15837621
- Gata4 (GATA binding protein 4): involved in, IDA (part of response to ischemia) PMID:25590961
- Grhl3 (grainyhead like transcription factor 3): acts upstream of or within, IMP (occurs in epidermis) PMID:15831758; IGI with Celsr1 (occurs in epidermis) PMID:20643356; IGI with Ptk7 (occurs in epidermis) PMID:20643356; IGI with Vangl2 (occurs in epidermis) PMID:20643356; 1 more
- Hpse (heparanase): involved in, IDA PMID:15793281
- Itgb6 (integrin beta 6): acts upstream of or within, IMP PMID:30500364
- Krt15 (keratin 15): involved in, IMP PMID:29805107; IMP PMID:36512409
- Krt6a (keratin 6A): involved in, IMP PMID:10866680
- Macf1 (microtubule-actin crosslinking factor 1): involved in, IMP PMID:18854161; IMP PMID:21295697; IBA
- Map3k1 (mitogen-activated protein kinase kinase kinase 1): acts upstream of or within, IMP PMID:12941696
- Msx2 (msh homeobox 2): acts upstream of or within, IMP PMID:19769717
- Myoz1 (myozenin 1): involved in, IMP PMID:18846255
- Nbeal2 (neurobeachin-like 2): acts upstream of or within, IMP (occurs in dermis) PMID:23863626
- Nf1 (neurofibromin 1): acts upstream of or within, IMP (occurs in dermis) PMID:10383727
- Nlrp6 (NLR family, pyrin domain containing 6): acts upstream of or within, IMP PMID:21593405
- Nog (noggin): involved in, IMP PMID:18028109
- Notch2 (notch 2): involved in, IDA PMID:12496659; IEA
- Npr2 (natriuretic peptide receptor 2): involved in, ISO; IEA
- Nrp1 (neuropilin 1): involved in, ISO; IEA
- Pak1 (p21 (RAC1) activated kinase 1): involved in, ISS; ISO
- Pdgfra (platelet derived growth factor receptor, alpha polypeptide): involved in, IMP PMID:20110689
- Pecam1 (platelet/endothelial cell adhesion molecule 1): acts upstream of or within, IMP PMID:12890700
- Pou2f3 (POU domain, class 2, transcription factor 3): acts upstream of or within, IMP (occurs in epidermis) PMID:9242494
- Ppara (peroxisome proliferator activated receptor alpha): acts upstream of or within, IMP PMID:11514592
- Ppard (peroxisome proliferator activator receptor delta): acts upstream of or within, IMP PMID:11514592
- Ptk7 (PTK7 protein tyrosine kinase 7): acts upstream of or within, IGI with Celsr1 (occurs in epidermis) PMID:20643356; IGI with Vangl2 (occurs in epidermis) PMID:20643356; IGI with Scrib (occurs in epidermis) PMID:20643356; IGI with Grhl3 (occurs in epidermis) PMID:20643356
- Scrib (scribbled planar cell polarity): acts upstream of or within, IGI with Celsr1 (occurs in epidermis) PMID:20643356; IGI with Ptk7 (occurs in epidermis) PMID:20643356; IGI with Vangl2 (occurs in epidermis) PMID:20643356; IGI with Grhl3 (occurs in epidermis) PMID:20643356
- Sdc4 (syndecan 4): acts upstream of or within, IGI with Vangl2 PMID:23760952
- Slc11a1 (solute carrier family 11 (proton-coupled divalent metal ion transporters), member 1): acts upstream of or within, IMP PMID:16470178
- Smpd1 (sphingomyelin phosphodiesterase 1, acid lysosomal): involved in, ISS; IEA; ISO
- Srf (serum response factor): involved in, IEA
- Tgfb2 (transforming growth factor, beta 2): involved in, ISS
- Treml1 (triggering receptor expressed on myeloid cells-like 1): involved in, NAS PMID:15100151
- Tsku (tsukushi, small leucine rich proteoglycan): involved in, IMP PMID:25159578
- Vangl2 (VANGL planar cell polarity 2): acts upstream of or within, IGI with Celsr1 (occurs in epidermis) PMID:20643356; IGI with Ptk7 (occurs in epidermis) PMID:20643356; IGI with Scrib (occurs in epidermis) PMID:20643356; IGI with Grhl3 (occurs in epidermis) PMID:20643356; 1 more
- Yap1 (yes-associated protein 1): involved in, IMP (happens during neonate stage; part of response to ischemia) PMID:23918388

Genes annotated directly: involved in, ISO (8):
- Eng (endoglin)
- Epb41l4b (erythrocyte membrane protein band 4.1 like 4b)
- Ins1 (insulin I)
- Ins2 (insulin II)
- Mia3 (MIA SH3 domain ER export factor 3)
- Nfatc1 (nuclear factor of activated T cells, cytoplasmic, calcineurin dependent 1)
- Nrg1 (neuregulin 1)
- Tpm1 (tropomyosin 1, alpha)

Genes annotated directly: involved in, IBA (5):
Dsp, Dst, Evpl, Plec, Ppl

Genes annotated directly: involved in, IEA; ISO (7):
Igf1, Fgf1, Col3a1, Wnt5a, Erbb2, Fgf2, Coro1b

Further genes annotated to more specific terms (210):
Adra2b, Chmp4c, Syt11, Stxbp1, Papss2, F12, Gla, Acvrl1, Vps4b, P2ry12, Chmp2a, Filip1l, Gata1, Ano5, Angpt2, Adra2c, Itgav, Serpina10, Fgl1, Axl, Mmp12, F3, Gp6, Serpind1, Itgb5,
Wnt3a, F2rl3, Gsdmd, Ccr2, Cd151, Thbs1, Hps6, Ubash3b, Rab27a, Angptl7, Cldn1, Dag1, Gnas, Pdcd10, Hgfac, Stxbp3, Hps1, F2, Fgl2, Ano6, Fgb, Ptprj, Scnn1g, Fzd7, Mertk,
Pparg, Tor1a, Pdia3, Jaml, Sytl4, Tubb1, Cd83, Vwf, Gp1ba, Pf4, Vegfa, Bloc1s3, Slc6a4, F2rl2, Rap2b, Fga, Gp5, Slc4a1, Mcam, Myof, Chmp3, Ppia, Tyro3, F5, Dysf,
Cfh, Gzmc, Arhgap24, Flna, Lrrc25, Cxadr, Trim72, Gpr4, Gp9, Angptl2, Col5a1, Angpt1, Fzd6, F13b, Casp7, Hnf4a, Rab3a, Casp1, Adra2a, Pdia2, Bloc1s4, Hps5, Il1a, Adam17, Timp1,
Thbd, Apoh, Gp1bb, Cfhr4, Tspan32, F13a1, Comp, Evl, Ddr1, Adipor2, Mrtfa, Cd44, F11, Clec10a, Kdr, Ajuba, Angpt4, Proz, Entpd2, Fgg, Bloc1s6, Myh10, Arl8b, F2rl1, Vps4a,
Angptl1, Chmp5, Shh, Myh9, F7, Odam, F10, F2r, Chmp7, Tspan9, Plek, Angptl4, Pip5k1c, Lyst, Tmeff2, Proc, Hps4, Cytl1, Gpx1, Plg, Chmp2b, Ndnf, Dtnbp1, Mmrn1, Chmp1a,
Klkb1, Fer1l5, Prcp, Vkorc1, Hif1a, Prf1, Carmil2, Rhoa, Snai2, P2ry1, Ap3b1, Chmp6, Hbegf, Chmp1b, Hmox1, Entpd1, Ceacam1, Fermt3, Itpr3, C1galt1c1, Pdpn, Wnt7a, Syt7, Gna13, Lnpk,
Rhoc, Rasa3, Pard3, Scnn1b, Hrg, Cfhr1, Mpig6b, Cfhr2, Lilrb4a, F8, Cav3, Itgb3, P2rx1, Cd34, Serpine2, Pear1, Fbln1, Gata2, Pdia6, Cd40lg, Ctsg, Gas6, Tlr4, Lrg1, Ptpn6,
Arhgap35, Gzmb, Ccdc92, F9, Pdia4, Plet1, Slc7a11, Angptl6, Pik3cb, Itga5

Identifier: GO:0042060
Parent terms: is a response to wounding
Child terms with annotated genes: plasma membrane repair (31); wound healing involved in inflammatory response (16); blood coagulation (126); positive regulation of epithelial cell proliferation involved in wound healing (10); angiogenesis involved in wound healing (16); epiboly involved in wound healing (32)
